RAC-GONIOTHALAMIN
Homo sapiens, DGIdb

Targets (6):
- ATAD5 (ATPase family AAA domain containing 5): DTC
- GLP1R (glucagon like peptide 1 receptor): DTC
- GMNN (geminin DNA replication inhibitor): DTC
- HTT (huntingtin): DTC
- JAK2 (Janus kinase 2): DTC
- NFE2L2 (NFE2 like bZIP transcription factor 2): DTC
